Regulation of Cytoplasmic Translation (GO:2000765)
Homo sapiens, Enrichr library GO Biological Process 2026

Set type: genes annotated to a Gene Ontology biological process
Resource: http://www.geneontology.org/

Genes (29):
ZCCHC13 ZNF385A CPEB2 NMNAT2 RBM24 NPM1 CSDE1 FMR1 CPEB1 DHX9 HNRNPD PABPC1 DHX36 PIWIL2 SYNCRIP PARP16 YBX3 IGF2BP1 EIF2AK2 CNBP YBX1 HNRNPU PAIP1 LIN28A UNK
CPEB3 PKM ALKBH3 CPEB4
